Organism: Canis lupus familiaris
Source: Gene Ontology annotations
Aspect: biological process
Evidence codes: IEA electronic annotation

Genes annotated directly (3):
- SYTL4 (synaptotagmin like 4): involved in, IEA
- MYH9 (myosin heavy chain 9): involved in, IEA
- RAB3A (RAB3A, member RAS oncogene family): involved in, IEA

GO term: regulation of plasma membrane repair
Any process that modulates the frequency, rate or extent of plasma membrane repair.
Identifier: GO:1905684
Parent terms: is a regulation of plasma membrane organization
Regulates: regulates plasma membrane repair
